Phenotype: decreased cell population growth on glucose carbon source
Species: Schizosaccharomyces pombe
Database: PomBase single-locus phenotype annotations
Description: A vegetative cell population growth phenotype in which cell growth is decreased relative to normal in a medium containing glucose as the carbon source.
Identifier: FYPO:0001407
Synonyms: decreased vegetative cell growth on glucose carbon source; reduced cell growth on glucose carbon source
Parent terms: is a decreased vegetative cell population growth

Genes whose perturbation gives this phenotype (265):
- aca1: aca1delta (deletion, cell growth assay) PMID:24463365
- adh4: adh4delta (deletion, cell growth assay) PMID:15040954
- ado1: ado1delta (deletion, cell growth assay) PMID:12827445
- alg6: alg6delta (deletion, cell growth assay) PMID:9813085
- amk2: amk2delta (deletion, cell growth assay) PMID:27053105
- anc1: anc1delta (deletion, cell growth assay) PMID:10082789; anc1delta (deletion, cell growth assay) PMID:20621843
- any1: any1delta (deletion, cell growth assay) PMID:29199950
- arb1: arb1delta (deletion, cell growth assay) PMID:27053105
- arg1: arg1-1 (unknown, Not assayed or wild type, cell growth assay) PMID:17622533
- arp8: arp8delta (deletion, cell growth assay) PMID:19933844
- art1: art1delta (deletion, cell growth assay) PMID:25428987
- atg20: atg20delta (deletion, cell growth assay) PMID:24463365
- atm1: atm1delta (deletion, cell growth assay) PMID:16306692; atm1delta (deletion, cell growth assay) PMID:16849797
- atp1: atp1delta (deletion, cell growth assay) PMID:27664110; atp1delta (deletion, cell growth assay) PMID:20621843
- atp2: atp2delta (deletion, cell growth assay) PMID:20621843; atp2-R4-3 (amino_acid_mutation, Not assayed or wild type, cell growth assay) PMID:1831760
- atp3 (F1-ATPase gamma subunit atp3): atp3delta (deletion, cell growth assay) PMID:20621843
- car2: car2delta (deletion, cell growth assay) PMID:24463365
- cay1: cay1delta (deletion, cell growth assay) PMID:27053105; cay1delta (deletion, cell growth assay) PMID:25398909
- cbf11: cbf11delta (deletion, cell growth assay) PMID:19101542; cbf11delta (deletion, cell growth assay) PMID:26366556
- cdc13: cdc13+ (wild_type, Overexpression, cell growth assay) PMID:12553909
- cdc18 (MCM loader): cdc18+ (wild_type, Overexpression, cell growth assay) PMID:9203581
- cdr1 (serine/threonine protein kinase (NIM1 family) Cdr1/Nim1): cdr1delta (deletion, cell growth assay) PMID:7937842
- cds1: cds1+ (wild_type, Overexpression, cell growth assay) PMID:24478943
- cid14 (TRAMP complex poly(A) polymerase subunit Cid14): cid14delta (deletion, cell growth assay) PMID:16478992
- ckk2: ckk2+ (wild_type, Overexpression, cell growth assay) PMID:25639242
- clr5: clr5delta (deletion, cell growth assay) PMID:21253571
- clr6: clr6-1 (amino_acid_mutation, Not assayed or wild type, cell growth assay) PMID:29844133
- cmk1 (calcium/calmodulin-dependent protein kinase Cmk1): cmk1-T192D (amino_acid_mutation, Not assayed or wild type, cell growth assay) PMID:25081204; cmk1-T192D (amino_acid_mutation, Overexpression, cell growth assay) PMID:10617667
- cnb1: cnb1delta (deletion, cell growth assay) PMID:23956092
- coq10 (ubiquinone-binding protein Coq10): coq10-L63A,W104A (amino_acid_mutation, Not assayed or wild type, cell growth assay) PMID:19120452; coq10-W104A (amino_acid_mutation, Not assayed or wild type, cell growth assay) PMID:19120452; coq10-L63A (amino_acid_mutation, Not assayed or wild type, cell growth assay) PMID:19120452; 1 more
- coq8: coq8delta (deletion, cell growth assay) PMID:27005325; coq8delta (deletion, cell growth assay) PMID:8668131; coq8delta (deletion, cell growth assay) PMID:19120452
- csk1: csk1delta (deletion, cell growth assay) PMID:18231579; csk1delta (deletion, cell growth assay) PMID:9857180
- cuf1 (Cu-sensing transcription factor Cuf1): cuf1delta (deletion, cell growth assay) PMID:10593913
- cut2: cut2+ (wild_type, Overexpression, cell growth assay) PMID:12553909
- cyr1: git2-210 (unknown, Not assayed or wild type, cell growth assay) PMID:2157626
- cys11: cys11delta (deletion, cell growth assay) PMID:18662319
- dam1: dam1delta (deletion, cell growth assay) PMID:22375062
- dbr1 (RNA lariat debranching enzyme Dbr1): dbr1delta (deletion, cell growth assay) PMID:9001235
- dcd1: dcd1delta (deletion, cell growth assay) PMID:22927644
- dcr1: dcr1delta (deletion, cell growth assay) PMID:16797182; dcr1-SHSS (amino_acid_mutation, Not assayed or wild type, cell growth assay) PMID:21847092
- ddb1: ddb1delta (deletion, cell growth assay) PMID:12181326
- dsc1: dsc1delta (deletion, cell growth assay) PMID:27053105; dsc1delta (deletion, cell growth assay) PMID:21504829
- dsc2: dsc2delta (deletion, cell growth assay) PMID:27053105; dsc2delta (deletion, cell growth assay) PMID:21504829
- dsc3 (protein dsc3): dsc3delta (deletion, cell growth assay) PMID:27053105; dsc3delta (deletion, cell growth assay) PMID:21504829
- dsc4: dsc4delta (deletion, cell growth assay) PMID:27053105; dsc4delta (deletion, cell growth assay) PMID:21504829
- dss1: dss1delta (deletion, cell growth assay) PMID:23658229; dss1delta (deletion, cell growth assay) PMID:10373512
- elf1: elf1delta (deletion, cell growth assay) PMID:29844133
- epe1: epe1-3XFLAG-AID (fusion_or_chimera, Not assayed or wild type, cell growth assay) PMID:39094565
- erg4: erg4delta (deletion, cell growth assay) PMID:18310029
- erg6: erg6delta (deletion, cell growth assay) PMID:18310029
- exg1: exg1+ (wild_type, Overexpression, cell growth assay) PMID:20852022
- exg3: exg3+ (wild_type, Overexpression, cell growth assay) PMID:20852022
- exo2: exo2delta (deletion, cell growth assay) PMID:8781170
- fbh1: fbh1-D485N (amino_acid_mutation, Not assayed or wild type, cell growth assay) PMID:22292001; fbh1+ (wild_type, Overexpression, cell growth assay) PMID:22292001; fbh1-P15A,L26A (amino_acid_mutation, Not assayed or wild type, cell growth assay) PMID:22292001; 1 more
- fep1: fep1delta (deletion, cell growth assay) PMID:25806539
- fft3: fft3-K418R (amino_acid_mutation, Not assayed or wild type, cell growth assay) PMID:25798942; fft3delta (deletion, cell growth assay) PMID:25798942
- fhl1: fhl1delta (deletion, cell growth assay) PMID:38051102
- fkh2: fkh2delta (deletion, cell growth assay) PMID:15302827; fkh2delta (deletion, cell growth assay) PMID:15509866; fkh2delta (deletion, microscopy) PMID:25908789; 1 more
- fnx1: fnx1+ (wild_type, Overexpression, cell growth assay) PMID:9710608
- for3: for3delta (deletion, cell growth assay) PMID:25724972
- fra2: fra2delta (deletion, cell growth assay) PMID:25806539
- fxn1: fxn1+ (wild_type, Overexpression, cell growth assay) PMID:24997422; fxn1delta (deletion, cell growth assay) PMID:23115244
- gad8: gad8delta (deletion, cell growth assay) PMID:23703609; gad8-T387A (amino_acid_mutation, Not assayed or wild type, cell growth assay) PMID:24247430
- gle1: gle1+ (wild_type, Overexpression, cell growth assay) PMID:18758733
- gms1: gms1delta (deletion, cell growth assay) PMID:21098516
- gpa2: gpa2-R176H (amino_acid_mutation, Not assayed or wild type, cell growth assay) PMID:19266076
- gpd1: gpd1delta (deletion, Substance quantification) PMID:24634168
- grx4 (CIA machinery monothiol glutaredoxin Grx4): grx4delta (deletion, cell growth assay) PMID:25806539; grx4-C172S (amino_acid_mutation, Not assayed or wild type, cell growth assay) PMID:25806539
- grx5: grx5delta (deletion, cell growth assay) PMID:15796926; grx5delta (deletion, cell growth assay) PMID:20085751
- gtr1: gtr1delta (deletion, cell growth assay) PMID:29199950; gtr1delta (deletion, cell growth assay) PMID:23934889; gtr1-Q61L (amino_acid_mutation, Not assayed or wild type, cell growth assay) PMID:29199950
- gtr2: gtr2delta (deletion, cell growth assay) PMID:29199950; gtr2delta (deletion, cell growth assay) PMID:23934889; gtr2-S17N (amino_acid_mutation, Not assayed or wild type, cell growth assay) PMID:29199950
- gus1: gus1+ (wild_type, Overexpression, cell growth assay) PMID:19502729
- hal4: hal4-1 (amino_acid_mutation, Not assayed or wild type, cell growth assay) PMID:16164595; hal4delta (deletion, cell growth assay) PMID:16164595
- hba1: hba1delta (deletion, cell growth assay) PMID:22344694; hba1delta (deletion, cell growth assay) PMID:12896976
- hhp2: hhp2+ (wild_type, Overexpression, cell growth assay) PMID:26982200
- hos2 (class 1 histone deacetylase Hos2): hos2delta (deletion, cell growth assay) PMID:9628926
- hsp104: hsp104delta (deletion, cell growth assay) PMID:24463365
- hsp9: hsp9+ (wild_type, Overexpression, cell growth assay) PMID:22182414
- hsp90: git10-201 (amino_acid_mutation, Not assayed or wild type, cell growth assay) PMID:2157626
- hus1: hus1delta (deletion, cell growth assay) PMID:9487130
- hxk1: hxk1delta (deletion, cell growth assay) PMID:8549830
- iec1: iec1delta (deletion, cell growth assay) PMID:19933844
- ies2: ies2delta (deletion, cell growth assay) PMID:19933844
- ies6: ies6delta (deletion, cell growth assay) PMID:19933844
- ifh1: crf1delta (deletion, cell growth assay) PMID:38051102
- iml1: iml1delta (deletion, cell growth assay) PMID:38051102; iml1delta (deletion, cell growth assay) PMID:29199950
- int6: int6delta (deletion, cell growth assay) PMID:11121040
- its8: its8delta (deletion, cell growth assay) PMID:11297516; its8-1 (amino_acid_mutation, Not assayed or wild type, cell growth assay) PMID:17881729; its8-1 (amino_acid_mutation, Not assayed or wild type, cell growth assay) PMID:11297516
- iws1: iws1delta (deletion, cell growth assay) PMID:21844224
- kap104: kap104delta (deletion, cell growth assay) PMID:15116432
- kgd1: kgd1delta (deletion, cell growth assay) PMID:24463365
- kin1: kin1delta (deletion, cell growth assay) PMID:20624220
- klp3: klp3+ (wild_type, Overexpression, cell growth assay) PMID:12132578
- klp6: klp5N/klp6C (fusion_or_chimera, Not assayed or wild type, cell growth assay) PMID:18799626
- krp1: krp1-S371A (amino_acid_mutation, Not assayed or wild type, cell growth assay) PMID:10931354
- ksp1: ksp1delta (deletion, cell growth assay) PMID:24463365
- lam1 (Ragulator-Rag complex subunit Lam1): lam1delta (deletion, cell growth assay) PMID:29199950
- lam2: lam2delta (deletion, cell growth assay) PMID:29199950
- lam3: lam3delta (deletion, cell growth assay) PMID:29199950
- lam4: lam4delta (deletion, cell growth assay) PMID:29199950
- liz1: liz1delta (deletion, cell growth assay) PMID:15075270
- lkh1 (dual-specificity): lkh1delta (deletion, cell growth assay) PMID:23376070; lkh1delta (deletion, cell growth assay) PMID:11741326
- lrs1 (leucine--tRNA (Leu) ligase Lrs1): lrs1+ (wild_type, Overexpression, cell growth assay) PMID:19502729
- lsd1: lsd1-deltaHMG (partial_amino_acid_deletion, Knockdown, cell growth assay) PMID:32295063
- lys7: lys7delta (deletion, cell growth assay) PMID:24463365
- mca1: mca1+ (wild_type, Overexpression, cell growth assay) PMID:41984257
- mcs4: mcs4-13 (unknown, Not assayed or wild type, microscopy) PMID:2474475
- med13: med13delta (deletion, cell growth assay) PMID:12738880
- mef2: gfm2delta (deletion, cell growth assay) PMID:27558664
- mei2: mei2-L-SATA (unknown, Not assayed or wild type, cell growth assay) PMID:22144909
- mga2: mga2delta (deletion, microscopy) PMID:23697806; mga2delta (deletion, cell growth assay) PMID:27053105
- mid1: mid1delta (deletion, cell growth assay) PMID:9852154; mid1delta (deletion, microscopy) PMID:9852154
- mlo3 (RNA-binding protein Mlo3): mlo3delta (deletion, cell growth assay) PMID:23658229; mlo3delta (deletion, cell growth assay) PMID:29844133
- mms1: mms1delta (deletion, cell growth assay) PMID:19819763
- mms19: mms19delta (deletion, cell growth assay) PMID:21725325
- mnr2 (vacuolar CorA family magnesium ion transmembrane transporter Mnr2): mnr2-GA1 (amino_acid_mutation, Not assayed or wild type, cell growth assay) PMID:16444015
- moc3: moc3delta (deletion, cell growth assay) PMID:24463365
- moe1: moe1delta (deletion, cell growth assay) PMID:11121040
- mpc1: mpc1delta (deletion, cell growth assay) PMID:24463365
- mpg1: mpg1+ (wild_type, Knockdown, cell growth assay) PMID:22416758
- mpg2: mpg2delta (deletion, Chromatin immunoprecipitation experiment) PMID:22416758; mpg2delta (deletion, cell growth assay) PMID:22416758
- mpn1: mpn1delta (deletion, cell growth assay) PMID:23022480
- mra1: mra1-12b (amino_acid_mutation, Overexpression, cell growth assay) PMID:9133664; mra1-12 (amino_acid_mutation, Overexpression, cell growth assay) PMID:9133664
- mre11: mre11delta (deletion, cell growth assay) PMID:23080121; mre11-W248R (amino_acid_mutation, Not assayed or wild type, cell growth assay) PMID:23080121; mre11-H134S (amino_acid_mutation, Not assayed or wild type, cell growth assay) PMID:23080121
- mrf1: mrf1delta (deletion, cell growth assay) PMID:23892058
- mrp1: mrp1-Pt1-9 (nucleotide_mutation, Not assayed or wild type, cell growth assay) PMID:8948095; mrp1-RR90 (partial_nucleotide_deletion, Not assayed or wild type, cell growth assay) PMID:8948095; mrp1-RR90 (partial_nucleotide_deletion, Not assayed or wild type, cell growth assay) PMID:8887563
- mse1: mse1+ (wild_type, Overexpression, cell growth assay) PMID:19502729
- msp1: msp1-P300S (amino_acid_mutation, Not assayed or wild type, cell growth assay) PMID:27664110
- mss116: mss116delta (deletion, cell growth assay) PMID:38604460
- mub1: mub1delta (deletion, cell growth assay) PMID:27053105
- mus7: mus7delta (deletion, cell growth assay) PMID:19819763
- mus81: mus81-Y122A,R123A (amino_acid_mutation, Not assayed or wild type, cell growth assay) PMID:23982516; mus81-deltaWH (partial_amino_acid_deletion, Not assayed or wild type, cell growth assay) PMID:23982516; mus81-DD (amino_acid_mutation, Not assayed or wild type, cell growth assay) PMID:23982516; 3 more
- myo2: myo2+ (wild_type, Overexpression, cell growth assay) PMID:9182664
- myo52: myo52delta (deletion, cell growth assay) PMID:21652630
- nbr1: nbr1delta (deletion, cell growth assay) PMID:24463365
- nbs1: nbs1delta (deletion, cell growth assay) PMID:12944481; nbs1delta (deletion, cell growth assay) PMID:23080121
- ndk1: ndk1delta (deletion, cell growth assay) PMID:24463365
- nhe1: nhe1-D266N (amino_acid_mutation, Not assayed or wild type, cell growth assay) PMID:15724441; nhe1-D145N (amino_acid_mutation, Not assayed or wild type, cell growth assay) PMID:15724441; nhe1delta (deletion, cell growth assay) PMID:1314171; 1 more
- nic1: nic1-1 (disruption, Not assayed or wild type, cell growth assay) PMID:10748059
- npr2: npr2delta (deletion, cell growth assay) PMID:38051102; npr2delta (deletion, cell growth assay) PMID:29199950
- npr3: npr3delta (deletion, cell growth assay) PMID:38051102; npr3delta (deletion, cell growth assay) PMID:29199950
- nup120: nup120delta (deletion, cell growth assay) PMID:24637836; nup120delta (deletion, cell growth assay) PMID:23658229
- nup211 (nucleoporin nup211): nup211+ (wild_type, Overexpression, cell growth assay) PMID:19557351
- ogm4: ogm4delta (deletion, cell growth assay) PMID:15809069
- omh3: omh3delta (deletion, cell growth assay) PMID:19054127
- omh6: omh6delta (deletion, cell growth assay) PMID:19054127
- opi10: opi10delta (deletion, cell growth assay) PMID:24768994
- pab1: pab1-4 (unknown, Not assayed or wild type, Substance quantification) PMID:24634168
- pal1: pal1delta (deletion, cell growth assay) PMID:25720772
- pap1: pap1-C501A,C523A,C532A (amino_acid_mutation, Not assayed or wild type, cell growth assay) PMID:12896976
- par1: par1delta (deletion, cell growth assay) PMID:24463365
- pcf1: pcf1+ (wild_type, Overexpression, cell growth assay) PMID:24478943
- pck2: pck2+ (wild_type, Overexpression, cell growth assay) PMID:11016847; pck2+ (wild_type, Overexpression, cell growth assay) PMID:17881729
- pet127: pet127+ (wild_type, Overexpression, cell growth assay) PMID:17292401
- pex8: pex8delta (deletion, cell growth assay) PMID:24463365
- pfd1: pfd1delta (deletion, cell growth assay) PMID:24463365
- pho7: pho7delta (deletion, cell growth assay) PMID:28811350; pho7-C311A,C318A (amino_acid_mutation, Not assayed or wild type, cell growth assay) PMID:28811350; pho7-C302A,C308A (amino_acid_mutation, Not assayed or wild type, cell growth assay) PMID:28811350; 1 more
- php2: php2delta (deletion, cell growth assay) PMID:23832353
- pin1: pin1+ (wild_type, Overexpression, cell growth assay) PMID:11707530
- pir2: pir2-1 (amino_acid_mutation, Not assayed or wild type, cell growth assay) PMID:26942678
- pka1: pka1delta (deletion, cell growth assay) PMID:22976295; pka1delta (deletion, cell growth assay) PMID:8144551
- plo1: plo1-1 (amino_acid_mutation, Not assayed or wild type, cell growth assay) PMID:9852154; plo1-ts35 (unknown, Not assayed or wild type, cell growth assay) PMID:22375062; plo1-24c (unknown, Not assayed or wild type, cell growth assay) PMID:9852154
- pma1: pma1-1 (amino_acid_mutation, Not assayed or wild type, cell growth assay) PMID:2891694
- pmk1: pmk1+ (wild_type, Overexpression, cell growth assay) PMID:9135147; pmk1delta (deletion, cell growth assay) PMID:9135147
- pmr1: pmr1delta (deletion, cell growth assay) PMID:14723709
- pmt3: pmt3delta (deletion, cell growth assay) PMID:10567589
- pob1: pob1+ (wild_type, Overexpression, cell growth assay) PMID:10436025; pob1deltaN (partial_amino_acid_deletion, Not assayed or wild type, cell growth assay) PMID:10436025
- pom1: pom1delta (deletion, cell growth assay) PMID:9852154
- ppk32: ppk32+ (wild_type, Overexpression, cell growth assay) PMID:27191590
- pps1: pps1delta (deletion, cell growth assay) PMID:17905925; pps1-GFP (fusion_or_chimera, Not assayed or wild type, cell growth assay) PMID:17905925
- ppt1: ppt1delta (deletion, cell growth assay) PMID:11092853
- prp2: prp2+ (wild_type, Overexpression, cell growth assay) PMID:10629038
- prr1: prr1+ (wild_type, Overexpression, cell growth assay) PMID:11129048
- prz1: prz1+ (wild_type, Overexpression, cell growth assay) PMID:22496451; prz1+ (wild_type, Overexpression, cell growth assay) PMID:27756188
- psd2: psd2delta (deletion, cell growth assay) PMID:19286980
- ptc4: ptc4delta (deletion, cell growth assay) PMID:10436019
- pub1: pub1delta (deletion, cell growth assay) PMID:29199950
- pyp1: pyp1+ (wild_type, Overexpression, cell growth assay) PMID:7937842; pyp1-R476K (amino_acid_mutation, Not assayed or wild type, cell growth assay) PMID:7937842; pyp1+ (wild_type, Knockdown, cell growth assay) PMID:7657164; 2 more
- pyp2: pyp2-R636K (amino_acid_mutation, Overexpression, cell growth assay) PMID:7937842; pyp2deltaN(1) (partial_amino_acid_deletion, Overexpression, cell growth assay) PMID:7937842; pyp2delta (deletion, cell growth assay) PMID:7657164; 2 more
- rad21: rad21-45 (amino_acid_mutation, Not assayed or wild type, cell growth assay) PMID:9487130
- rad24: rad24+ (wild_type, Overexpression, cell growth assay) PMID:24451546
- rad26 (ATR checkpoint kinase regulatory subunit Rad26): rad26delta (deletion, cell growth assay) PMID:9487130
- rad3: rad3-136 (unknown, Not assayed or wild type, cell growth assay) PMID:9487130
- rad51: rad51delta (deletion, cell growth assay) PMID:18923422
- rad52: rad52delta (deletion, cell growth assay) PMID:8290356
- rad54: rad54delta (deletion, cell growth assay) PMID:8834792
- rae1: rae1-167 (unknown, Not assayed or wild type, cell growth assay) PMID:18758733; rae1-167 (unknown, Not assayed or wild type, cell growth assay) PMID:23658229
- reb1 (RNA polymerase I transcription termination factor/ RNA polymerase II transcription factor Reb1): reb1delta (deletion, cell growth assay) PMID:24463365
- red1: red1delta (deletion, cell growth assay) PMID:29424342
- red5: red5-2 (amino_acid_mutation, Not assayed or wild type, cell growth assay) PMID:23658229; red5deltaC332-376 (partial_amino_acid_deletion, Not assayed or wild type, cell growth assay) PMID:23658229
- res1: res1+ (wild_type, Overexpression, cell growth assay) PMID:7739540
- res2: mcs1-77 (unknown, Not assayed or wild type, microscopy) PMID:2474475
- rfc1: rfc1+ (wild_type, Overexpression, cell growth assay) PMID:16040599
- rga8: rga8+ (wild_type, Overexpression, cell growth assay) PMID:14506270
- rgp1: rgp1delta (deletion, cell growth assay) PMID:23703609
- rhb1: rhb1-T38A (amino_acid_mutation, Not assayed or wild type, cell growth assay) PMID:16262791; rhb1-I39A (amino_acid_mutation, Not assayed or wild type, cell growth assay) PMID:16262791; rhb1-Y35A (amino_acid_mutation, Not assayed or wild type, cell growth assay) PMID:16262791; 1 more
- rho1: rho1+ (wild_type, Overexpression, cell growth assay) PMID:14506270
- rho2: rho2-G17V (amino_acid_mutation, Not assayed or wild type, cell growth assay) PMID:9405296
- rho4: rho4+ (wild_type, Overexpression, cell growth assay) PMID:25724972
- ric1: ric1delta (deletion, cell growth assay) PMID:23703609
- rna14: rna14-11 (amino_acid_mutation, Not assayed or wild type, cell growth assay) PMID:28567704; rna14-11 (amino_acid_mutation, Not assayed or wild type, cell growth assay) PMID:26581324
- rpb1: rpb1-CTD-S2A (amino_acid_mutation, Not assayed or wild type, cell growth assay) PMID:20605454
- rpb7: rpb7+ (wild_type, Knockdown, cell growth assay) PMID:25530312
- rpl3202 (60S ribosomal protein eL32): rpl3202delta (deletion, microscopy) PMID:23697806
- rpm1: rpm1+ (wild_type, Overexpression, cell growth assay) PMID:18304578
- rpm2: rpm2+ (wild_type, Overexpression, cell growth assay) PMID:18304578
- rpt3: rpt3-1 (partial_amino_acid_deletion, Not assayed or wild type, cell growth assay) PMID:24710126
- rqh1: rqh1delta (deletion, cell growth assay) PMID:20661445
- rrp6: rrp6delta (deletion, cell growth assay) PMID:29844133; rrp6-ts32 (unknown, Not assayed or wild type, cell growth assay) PMID:29424342
- rsc58 (RSC complex subunit Rsc58): rsc58delta (deletion, microscopy) PMID:18622392
- rst2: rst2+ (wild_type, Overexpression, cell growth assay) PMID:29316864; rst2-C2H2delta (partial_amino_acid_deletion, Overexpression, cell growth assay) PMID:29316864
- rum1: rum1+ (wild_type, Overexpression, cell growth assay) PMID:9203581
- ryh1: ryh1delta (deletion, cell growth assay) PMID:23703609
- saf5: saf5delta (deletion, cell growth assay) PMID:24298023
- sck2 (serine/threonine protein kinase S6K family Sck2): sck2delta (deletion, cell growth assay) PMID:24463365
- scr1: scr1delta (deletion, cell growth assay) PMID:41154583
- sdj1: sdj1-L169P (amino_acid_mutation, Overexpression, cell growth assay) PMID:26152728
- sds23: sds23delta (deletion, cell growth assay) PMID:25411338
- sec8: sec8-1 (partial_amino_acid_deletion, Not assayed or wild type, cell growth assay) PMID:21652630
- sfp1: sfp1delta (deletion, cell growth assay) PMID:38051102
- shd1: shd1delta (deletion, cell growth assay) PMID:24463365
- shk1 (PAK-like kinase Shk1): shk1+ (wild_type, Overexpression, cell growth assay) PMID:19029336; shk1+ (wild_type, Overexpression, cell growth assay) PMID:10593886; shk1-K415R (amino_acid_mutation, Not assayed or wild type, cell growth assay) PMID:19029336
- sin1: sin1delta (deletion, cell growth assay) PMID:23703609; sin1delta (deletion, cell growth assay) PMID:19417002
- slu7: slu7-2 (amino_acid_mutation, Overexpression, cell growth assay) PMID:23754748
- smc5: smc5-R609E,R615E (amino_acid_mutation, Not assayed or wild type, cell growth assay) PMID:28134253
- smn1: tdSMN (fusion_or_chimera, Not assayed or wild type, cell growth assay) PMID:24298023
- sod2: sod2delta (deletion, cell growth assay) PMID:27005325
- SPOM_SPAC3H1.08C (uncharacterized protein): SPAC3H1.08cdelta (deletion, cell growth assay) PMID:24463365
- SPOM_SPBP4H10.16C (phosphatase activator): SPBP4H10.16cdelta (deletion, cell growth assay) PMID:24463365
- spt4: spt4delta (deletion, cell growth assay) PMID:19460865
- spt6: spt6delta (deletion, cell growth assay) PMID:21844224; spt6-K20 (partial_amino_acid_deletion, Not assayed or wild type, cell growth assay) PMID:23851719
- srb8: srb8delta (deletion, cell growth assay) PMID:12738880
- srk1: srk1+ (wild_type, Overexpression, cell growth assay) PMID:12080074
- ssn6: ssn6-AID (fusion_or_chimera, Knockdown, cell growth assay) PMID:42030144
- ssp2: ssp2delta (deletion, cell growth assay) PMID:27604537
- ste11: ste11-T173A,S218A (amino_acid_mutation, Not assayed or wild type, cell growth assay) PMID:8945514
- ste20: ste20delta (deletion, cell growth assay) PMID:23703609; ste20delta (deletion, cell growth assay) PMID:19417002
- stm1: stm1+ (wild_type, Overexpression, cell growth assay) PMID:17346842
- sts5: sts5+ (wild_type, Overexpression, cell growth assay) PMID:8886983
- sty1: sty1delta (deletion, cell growth assay) PMID:8557102
- tea4: tea4delta (deletion, cell growth assay) PMID:25720772
- teb1: teb1-1 (amino_acid_mutation, Not assayed or wild type, cell growth assay) PMID:23314747
- tef102: tef102+ (wild_type, Overexpression, cell growth assay) PMID:10526238
- tel2: tel2+ (wild_type, Knockdown, cell growth assay) PMID:17189249
- ter1: ter1::his3 (disruption, Null, cell growth assay) PMID:18157149
- tim18: sdh4delta (deletion, cell growth assay) PMID:24463365
- tip41: tip41delta (deletion, cell growth assay) PMID:16297994
- tol1: tol1+ (wild_type, Knockdown, cell growth assay) PMID:10850973
- tor1: tor1delta (deletion, cell growth assay) PMID:24247430; tor1delta (deletion, cell growth assay) PMID:23703609; tor1delta (deletion, cell growth assay) PMID:27191590; 1 more
- tor2 (TORC1 serine/threonine protein kinase Tor2): tor2-51 (unknown, Not assayed or wild type, cell growth assay) PMID:17046992; tor2-13 (amino_acid_mutation, Not assayed or wild type, cell growth assay) PMID:29199950; tor2-L2048S (amino_acid_mutation, Not assayed or wild type, cell growth assay) PMID:29199950; 1 more
- tpx1: tpx1delta (deletion, cell growth assay) PMID:24521463
- trm112: trm112delta (deletion, cell growth assay) PMID:26890608
- trr1 (thioredoxin reductase Trr1): trr1delta (deletion, cell growth assay) PMID:24521463; trr1delta (deletion, cell growth assay) PMID:22344694
- trx1 (thioredoxin Trx1): trx1delta (deletion, cell growth assay) PMID:27005325
- trx2: trx2delta (deletion, cell growth assay) PMID:27005325
- trz2: trz2(promoter-delta-HomolD) (partial_nucleotide_deletion, Not assayed or wild type, cell growth assay) PMID:27902423
- uck2 (uracil phosphoribosyltransferase): uck2delta (deletion, cell growth assay) PMID:24463365
- uge1: uge1delta (deletion, cell growth assay) PMID:42030144
- ure4: ure4delta (deletion, cell growth assay) PMID:24463365
- wee1: wee1delta (deletion, cell growth assay) PMID:9487130
- wis1: wis1delta (deletion, cell growth assay) PMID:8557102
- ypa2: ypa2delta (deletion, Substance quantification) PMID:24634168
- zip1: zip1delta (deletion, cell growth assay) PMID:28388826; zip1-GFP (fusion_or_chimera, Not assayed or wild type, cell growth assay) PMID:28388826
- zrg17: zrg17delta (deletion, cell growth assay) PMID:24463365
- zrt1: zrt1delta (deletion, cell growth assay) PMID:18203864
